Organism: Mus musculus
Source: Mouse Genome Informatics, Mammalian Phenotype annotations of single-gene genotypes
Further genes annotated only to more specific terms: 2808

Genes whose perturbation gives this phenotype (1):
- Cchcr1 (coiled-coil alpha-helical rod protein 1): Cchcr1<em1Aoka>/Cchcr1<+> PMID:32580135

Phenotype: integument phenotype
the observable morphological and physiological characteristics of the skin and its associated structures, such as the hair, nails, sweat glands, sebaceous glands and other secretory glands that are manifested through development and lifespan
Identifier: MP:0010771
Parent terms: is a mammalian phenotype
Child terms with annotated genes: abnormal skin morphology (1533); abnormal skin physiology (292); abnormal skin adnexa morphology (1668); abnormal skin adnexa physiology (170)
